# npr1

Organism: Homo sapiens
Source: Harmonizome dataset GeneRIF Biological Term Annotations
Set type: biological term
Association: gene-biological term associations from literature-supported statements describing functions of genes
Measurement: association by literature curation

natriuretic peptide receptor 1. Guanylyl cyclases, catalyzing the production of cGMP from GTP, are classified as soluble and membrane forms (Garbers and Lowe, 1994 [PubMed 7982997]). The membrane guanylyl cyclases, often termed guanylyl cyclases A through F, form a family of cell-surface receptors with a similar topographic structure: an extracellular ligand-binding domain, a single membrane-spanning domain, and an intracellular region that contains a protein kinase-like domain and a cyclase catalytic domain. GC-A and GC-B function as receptors for natriuretic peptides; they are also referred to as atrial natriuretic peptide receptor A (NPR1) and type B (NPR2; MIM 108961). Also see NPR3 (MIM 108962), which encodes a protein with only the ligand-binding transmembrane and 37-amino acid cytoplasmic domains. NPR1 is a membrane-bound guanylate cyclase that serves as the receptor for both atrial and brain natriuretic peptides (ANP (MIM 108780) and BNP (MIM 600295), respectively).[supplied by OMIM, May 2009] (NCBI Entrez Gene Database, 4881)

Genes (4):
NPR1, ITGB2, NPR3, NPPA
